GO term: 3'-phosphoadenosine 5'-phosphosulfate metabolic process
Species: Homo sapiens
Database: Gene Ontology annotations
Description: The chemical reactions and pathways involving 3'-phosphoadenosine 5'-phosphosulfate, a naturally occurring mixed anhydride. It is an intermediate in the formation of a variety of sulfo compounds in biological systems.
Identifier: GO:0050427
Synonyms: 3'-phosphoadenosine 5'-phosphosulfate metabolism; 3'-phosphoadenosine 5'-phosphosulphate metabolic process; 3'-phosphoadenosine 5'-phosphosulphate metabolism; 3'-phosphoadenylyl-sulfate metabolic process; 3'-phosphoadenylyl-sulfate metabolism; adenosine 3'-phosphate 5'-phosphosulfate metabolic process
Parent terms: is a sulfur compound metabolic process; is a purine ribonucleotide metabolic process; is a purine ribonucleoside bisphosphate metabolic process; is a oxoacid metabolic process
Child terms with annotated genes: 3'-phosphoadenosine 5'-phosphosulfate biosynthetic process (2)
Aspect: biological process
Evidence codes: IDA direct assay; IEA electronic annotation; TAS traceable author statement

Genes annotated directly (14):
- SULT1E1 (sulfotransferase family 1E member 1): involved in, IDA PMID:23207770
- SULT1A3 (sulfotransferase family 1A member 3): involved in, IDA PMID:23207770
- ENPP1 (ectonucleotide pyrophosphatase/phosphodiesterase 1): involved in, IDA PMID:7830796
- TPST2 (tyrosylprotein sulfotransferase 2): involved in, TAS; IEA
- SULT1B1 (sulfotransferase family 1B member 1): involved in, IDA PMID:23207770
- SULT1C4 (sulfotransferase family 1C member 4): involved in, IDA PMID:23207770; IDA PMID:28222028
- SULT2B1 (sulfotransferase family 2B member 1): involved in, IDA PMID:12923182
- SULT2A1 (sulfotransferase family 2A member 1): involved in, IDA PMID:23207770
- ABHD14B (abhydrolase domain containing 14B): involved in, TAS
- TPST1 (tyrosylprotein sulfotransferase 1): involved in, TAS; IEA
- SULT1C3 (sulfotransferase family 1C member 3): involved in, IDA PMID:17425406
- SULT1A1 (sulfotransferase family 1A member 1): involved in, IDA PMID:12471039; IDA PMID:23207770
- BPNT1 (3'(2'), 5'-bisphosphate nucleotidase 1): involved in, TAS
- SULT1A2 (sulfotransferase family 1A member 2): involved in, IDA PMID:23207770

Further genes annotated to more specific terms (2):
PAPSS1, PAPSS2
